Organism: Danio rerio
Source: Gene Ontology annotations
Aspect: molecular function
Evidence codes: IBA biological aspect of ancestor

Genes annotated directly (1):
- bsnd (barttin CLCNK type accessory subunit beta): enables, IBA

GO term: chloride channel regulator activity
Binds to and modulates the activity of a chloride channel.
Identifier: GO:0017081
Parent terms: is a ion channel regulator activity
